Organism: Homo sapiens
Source: Rat Genome Database disease ontology annotations
Evidence codes: EXP inferred from experiment; IAGP association of genotype and phenotype; ISO sequence orthology; ISS sequence or structural similarity

Genes annotated directly (16):
- ABCB11 (ATP binding cassette subfamily B member 11): IAGP from ClinVar PMID:10579978
- ARX (aristaless related homeobox): IAGP from ClinVar PMID:28492532
- ATP6V0A4 (ATPase H+ transporting V0 subunit a4): IAGP from ClinVar PMID:12414817
- CASR (calcium sensing receptor): ISO PMID:12671052
- CTNS (cystinosin, lysosomal cystine transporter): IAGP from ClinVar PMID:12204010
- CYP27B1 (cytochrome P450 family 27 subfamily B member 1): EXP from CTD PMID:16494812; IAGP from ClinVar PMID:25741868; IAGP PMID:9486994; 2 more
- ERCC6 (ERCC excision repair 6, chromatin remodeling factor): IAGP from ClinVar PMID:25741868
- FAH (fumarylacetoacetate hydrolase): IAGP from ClinVar PMID:11754109; IAGP from ClinVar PMID:25741868
- FAM20C (FAM20C golgi associated secretory pathway kinase): ISS from MouseDO
- GATM (glycine amidinotransferase): IAGP from ClinVar PMID:25741868
- OCRL (OCRL inositol polyphosphate-5-phosphatase): IAGP from ClinVar PMID:25741868
- PTH (parathyroid hormone): EXP from CTD PMID:10375030
- PTH1R (parathyroid hormone 1 receptor): EXP from CTD PMID:10375030
- SLC34A3 (solute carrier family 34 member 3): IAGP from ClinVar PMID:25741868
- SRD5A3 (steroid 5 alpha-reductase 3): IAGP from ClinVar PMID:21937992
- VDR (vitamin D receptor): EXP from CTD PMID:1338926; IAGP from ClinVar PMID:22145479; IAGP PMID:2849209; 1 more

Further genes annotated to more specific terms (14):
MEPE, PHEX, CCN6, ALPL, CYP3A4, WDR72, ENPP1, CLCN5, SLC34A1, DMP1, FGF23, BGLAP, CYP2R1, FBN1

Disease: rickets
A bone remodeling disease that has material basis in impaired mineralization or calcification of bones before epiphyseal closure due to deficiency or impaired metabolism of vitamin D, phosphorus or calcium which results in softening and deformity located in bone.
Identifier: DOID:10609
Synonyms: active rickets; rachitis; vitamin D hydroxylation-deficient rickets
Parent terms: is a bone remodeling disease; is a calcium metabolism disease; is a Metabolic Bone Diseases; is a Vitamin D Deficiency
Child terms with annotated genes: vitamin D-dependent rickets (4); osteomalacia (5); renal osteodystrophy (2); Hypophosphatemic Rickets (15)
